Relations of Homo sapiens SPRR1A in MSigDB transcription factor motif sets, through Pathway Commons

SPRR1A has its expression controlled by ATF3; JUN; PAX2; PAX4.